fibrodysplasia ossificans progressiva
Homo sapiens, GenCC gene-disease validity submissions

Identifier: MONDO:0007606

Genes (1):
- ACVR1 (activin A receptor type 1): moderate (autosomal dominant, Ambry Genetics); definitive (autosomal dominant, ClinGen) PMID:16642017 PMID:18203193; strong (autosomal dominant, Labcorp Genetics (formerly Invitae)) PMID:8423182 PMID:16642017; supportive (autosomal dominant, Orphanet) PMID:23011467; 2 more
